# deep venous thrombosis

Organism: Homo sapiens
Source: Harmonizome dataset HPO Gene-Disease Associations
Set type: phenotype
Association: gene-phenotype associations by mapping disease genes to disease phenotypes
Measurement: association by data aggregation

Formation of a blot clot in a deep vein. The clot often blocks blood flow, causing swelling and pain. The deep veins of the leg are most often affected. (Human Phenotype Ontology, HP_0002625)

Genes (9):
F5, PROC, SERPIND1, AKT1, F2, PLAT, F9, THBD, SERPINC1

Link: http://compbio.charite.de/hpoweb/showterm?id=HP:0002625
